Gene list: functional abnormality of male internal genitalia
Species: Homo sapiens
Database: Harmonizome dataset HPO Gene-Disease Associations
Link: http://compbio.charite.de/hpoweb/showterm?id=HP:0000025
Set type: phenotype
Association: gene-phenotype associations by mapping disease genes to disease phenotypes
Measurement: association by data aggregation

Genes (52):
LIMK1, LHCGR, ZMYND15, FANCC, CFAP298, RFC2, CFTR, FANCI, PALB2, AURKC, HFE, AR, STRC, CLIP2, CATSPER2, FANCF, RSPH9, OCRL, DAZ1, FANCM, FANCD2, ERCC4, LHB, SCP2, CNBP,
BAZ1B, DNAAF5, FANCB, NANOS1, GTF2IRD1, BRCA2, STEAP3, BRIP1, FANCG, FANCL, FANCA, BLM, FANCE, ATM, CATSPER1, SLX4, TBL2, ZMYND10, USP9Y, SYCP3, ELN, POC1A, TAF4B, RAD51C, ANK1,
NR5A1, GTF2I
